Organism: Mus musculus
Source: Alliance of Genome Resources curated wild-type expression (part 3 of 11)
Aspect: anatomical structure
Further genes annotated only to more specific terms: 830

Genes expressed here, continued:
- Dnmt1: (TS28, RNA in situ) PMID:16602821; (TS17, RNA in situ) PMID:20059953; 4 more
- Osr1: (TS27, RNA in situ) PMID:15618518
- Dab1: (TS19, immunohistochemistry) PMID:22586277; (TS23, RNA in situ) PMID:16602821; 4 more
- Dkk3: (TS17, RNA in situ) PMID:10495270; (TS22, RNA in situ) PMID:14681479
- Chn2: (TS28, RNA in situ) PMID:16602821; (TS23, RNA in situ) PMID:16602821
- Echdc2: (TS22, RNA in situ) PMID:14681479
- Kcnj12: (TS28, RT-PCR)
- Tars3: (TS22, RNA in situ) PMID:14681479
- Ogn: (TS28, knock-in reporter) PMID:24194600
- Traf4: (TS22, RNA in situ) PMID:14681479
- Parva: (TS22, RNA in situ) PMID:14681479
- Tfb2m: (TS28, RT-PCR)
- Ptpn14: (TS28, knock-in reporter) PMID:24194600
- Atm: (TS21, RNA in situ) PMID:9697112; (TS28, RNA in situ) PMID:16602821; 2 more
- Cdh10: (TS28, knock-in reporter) PMID:24194600; (TS22, RNA in situ) PMID:14681479
- Pcdhg: (TS22, RNA in situ) PMID:14681479
- Vti1a: (TS28, knock-in reporter) PMID:24194600
- Nlgn3: (TS19, RNA in situ) PMID:16602821; (TS23, RNA in situ) PMID:16602821; 1 more
- Tbxa2r: (TS28, RT-PCR)
- Svet1: (TS21, RNA in situ) PMID:11493521; (TS22, RNA in situ) PMID:11493521
- Minpp1: (TS22, RNA in situ) PMID:14681479
- Snrpg: (TS27, RNA in situ) PMID:16033648
- Rcor2: (TS19, RNA in situ) PMID:16602821; (TS19, RNA in situ) PMID:20059953; 3 more
- Trp53inp1: (TS22, RNA in situ) PMID:14681479
- Gcm2: (TS28, RNA in situ) PMID:16602821; (TS23, RNA in situ) PMID:16602821; 1 more
- Cspg5: (TS23, RNA in situ) PMID:16602821; (TS28, RNA in situ) PMID:16602821; 1 more
- Sh3bp2: (TS23, RNA in situ) PMID:21267068
- Ahcyl1: (TS22, RNA in situ) PMID:14681479
- Trib2: (TS19, RNA in situ) PMID:16602821; (TS23, RNA in situ) PMID:16602821; 2 more
- Mir129-2: (TS23, RNA in situ) PMID:21267068
- Mtpn (myotrophin): (TS17, RNA in situ) PMID:20059953; (TS22, RNA in situ) PMID:14681479
- Met: (TS23, RNA in situ) PMID:16602821; (TS19, RNA in situ) PMID:16602821
- Ago2 (argonaute RISC catalytic subunit 2): (TS27, RNA in situ) PMID:16033648
- Shc3: (TS28, western) PMID:15716419; (TS28, RT-PCR)
- Phc1: (TS22, RNA in situ) PMID:14681479; (TS21, RNA in situ) PMID:15618518; 1 more
- Pum1: (TS27, RNA in situ) PMID:16033648
- Nkain3: (TS19, RNA in situ) PMID:16602821; (TS23, RNA in situ) PMID:16602821; 1 more
- Fgf5: (TS22, RNA in situ) PMID:14681479; (TS22, RNA in situ) PMID:16123981
- Ankhd1: (TS27, RNA in situ) PMID:16033648
- Aldh18a1: (TS22, RNA in situ) PMID:14681479
- Pcyox1: (TS22, RNA in situ) PMID:14681479
- Rab31: (TS28, immunohistochemistry) PMID:19725050
- F3: (TS21, immunohistochemistry) PMID:8686734; (TS21, immunohistochemistry) PMID:16409465
- Rufy2: (TS27, RNA in situ) PMID:16033648
- Mir9-2hg: (TS22, RNA in situ) PMID:14681479
- Acsl3: (TS22, RNA in situ) PMID:14681479
- Bckdhb: (TS22, RNA in situ) PMID:14681479
- Slc31a1: (TS22, RNA in situ) PMID:14681479
- Dennd6b: (TS23, RNA in situ) PMID:21267068
- Jmjd8: (TS28, knock-in reporter) PMID:24194600
- Flii: (TS28, knock-in reporter) PMID:24194600
- Cx3cl1: (TS28, RNA in situ) PMID:16602821; (TS23, RNA in situ) PMID:16602821
- Supt16: (TS22, RNA in situ) PMID:14681479; (TS17, RNA in situ) PMID:20059953
- Acss1: (TS22, RNA in situ) PMID:14681479
- Gstz1: (TS22, RNA in situ) PMID:14681479
- Mid1ip1: (TS28, knock-in reporter) PMID:24194600
- Igf2bp3: (TS27, RNA in situ) PMID:16033648
- C1ql4: (TS23, RNA in situ) PMID:21267068
- Lmo3 (LIM domain only 3): (TS26, RNA in situ) PMID:1507224
- Ppfibp1: (TS23, RNA in situ) PMID:16602821; (TS28, RNA in situ) PMID:16602821; 1 more
- U2af2: (TS27, RNA in situ) PMID:16033648
- Pld3: (TS22, RNA in situ) PMID:14681479
- Epha1 (Eph receptor A1): (TS23, RNA in situ) PMID:16602821; (TS19, RNA in situ) PMID:16602821; 1 more
- Kcnh2: (TS28, RNase protection) PMID:14643686; (TS21, RNA in situ) PMID:14643686
- G3bp2: (TS27, RNA in situ) PMID:16033648
- Cox7b: (TS22, RNA in situ) PMID:14681479
- Tm4sf20: (TS28, RNA in situ) PMID:16602821; (TS19, RNA in situ) PMID:16602821; 1 more
- Exosc8: (TS28, knock-in reporter) PMID:24194600
- Sfrp1: (TS23, RNA in situ) PMID:16602821; (TS19, RNA in situ) PMID:37298722; 3 more
- Tle6: (TS22, RNA in situ) PMID:16314515; (TS23, western) PMID:16314515
- Pxk: (TS23, RNA in situ) PMID:21267068
- Prps1: (TS23, RNA in situ) PMID:16602821; (TS19, RNA in situ) PMID:16602821; 1 more
- Gm6676: (TS23, RNA in situ) PMID:21267068
- Dpm3 (dolichyl-phosphate mannosyltransferase polypeptide 3): (TS28, knock-in reporter) PMID:24194600
- Plod2: (TS22, RNA in situ) PMID:14681479
- Phf14: (TS19, RNA in situ) PMID:20059953; (TS23, RNA in situ) PMID:21267068; 1 more
- Ubn2: (TS23, RNA in situ) PMID:16602821; (TS19, RNA in situ) PMID:16602821; 1 more
- Foxk1: (TS21, RNA in situ) PMID:15618518; (TS23, RNA in situ) PMID:16602821; 3 more
- Pcsk1n: (TS22, RNA in situ) PMID:14681479; (TS18, immunohistochemistry) PMID:15018810
- St3gal3: (TS22, RNA in situ) PMID:14681479
- Stk26: (TS22, RNA in situ) PMID:14681479
- Igfbpl1: (TS20, RNA in situ) PMID:17175204; (TS20, RNA in situ) PMID:15939374; 1 more
- Tubb2b: (TS28, RT-PCR) PMID:20466094
- Pvalb (parvalbumin): (TS28, RT-PCR); (TS28, RNA in situ) PMID:16602821; 3 more
- Gata3: (TS22, RNA in situ) PMID:14681479; (TS22, RNA in situ) PMID:7956841; 7 more
- Pdxp: (TS22, RNA in situ) PMID:14681479
- Tbc1d17: (TS23, RNA in situ) PMID:16602821; (TS28, RNA in situ) PMID:16602821; 1 more
- Bambi: (TS22, RNA in situ) PMID:14681479; (TS28, knock-in reporter) PMID:24194600
- Cplx1: (TS28, RNA in situ) PMID:16602821; (TS19, RNA in situ) PMID:16602821; 1 more
- Eef1akmt2: (TS28, knock-in reporter) PMID:24194600
- Ddx19a: (TS27, RNA in situ) PMID:16033648
- Laptm5: (TS28, RT-PCR)
- Hes6: (TS21, RNA in situ) PMID:15618518; (TS17, RNA in situ) PMID:11044617; 6 more
- Farsb: (TS22, RNA in situ) PMID:14681479
- Shc4: (TS20, RNA in situ) PMID:22948967; (TS24, RNA in situ) PMID:22948967; 1 more
- Nucleolin: (TS27, RNA in situ) PMID:16033648
- Dynll1: (TS19, RNA in situ) PMID:16602821; (TS23, RNA in situ) PMID:16602821; 1 more
- Ccl5: (TS19, RNA in situ) PMID:16602821; (TS28, RNA in situ) PMID:16602821; 1 more
- Sox6: (TS28, RT-PCR); (TS17, RNA in situ) PMID:7567444
- Gpt: (TS22, RNA in situ) PMID:14681479
- Strbp: (TS27, RNA in situ) PMID:16033648
- Wtip: (TS28, knock-in reporter) PMID:24194600
- Nrn1: (TS28, RT-PCR) PMID:18265009
- Pon3: (TS28, RT-PCR)
- Cxcr2: (TS20, immunohistochemistry) PMID:11444905
- Tubb5: (TS28, RT-PCR)
- Kif13a: (TS17, RNA in situ) PMID:11374900
- Sema4d: (TS28, RNA in situ) PMID:16602821; (TS23, RNA in situ) PMID:16602821; 1 more
- Sirt7: (TS19, RNA in situ) PMID:16602821; (TS23, RNA in situ) PMID:16602821; 1 more
- Eef1e1: (TS28, RNA in situ) PMID:16602821; (TS19, RNA in situ) PMID:16602821; 1 more
- Ccl9: (TS28, RT-PCR)
- Rabl6: (TS28, knock-in reporter) PMID:24194600
- Snrnp200 (small nuclear ribonucleoprotein 200 (U5)): (TS27, RNA in situ) PMID:16033648
- Kcnb2: (TS20, RNA in situ) PMID:20015959
- Adgra3: (TS17, RNA in situ) PMID:18848646
- Rnaset2b: (TS22, RNA in situ) PMID:14681479
- Anln: (TS17, RNA in situ) PMID:14720510
- Insm2: (TS28, RNA in situ) PMID:16602821; (TS23, RNA in situ) PMID:16602821; 1 more
- Mapk10: (TS19, RNA in situ) PMID:8717339; (TS19, RNA in situ) PMID:16602821; 2 more
- Hexb: (TS22, RNA in situ) PMID:14681479
- Abr: (TS23, RNA in situ) PMID:16602821; (TS28, RNA in situ) PMID:16602821; 1 more
- Slfn1 (schlafen 1): (TS28, knock-in reporter) PMID:24194600
- Ttr: (TS19, RNA in situ) PMID:16602821; (TS23, RNA in situ) PMID:16602821; 1 more
- Polr2b: (TS22, RNA in situ) PMID:14681479
- Nr2f2: (TS20, RNA in situ) PMID:7708064; (TS22, RNA in situ) PMID:8183930; 17 more
- Fbln7: (TS28, knock-in reporter) PMID:24194600
- Runx3: (TS21, RNA in situ) PMID:15618518
- Prkacb (protein kinase, cAMP dependent, catalytic, beta): (TS22, RNA in situ) PMID:14681479; (TS28, RT-PCR)
- Ahrr: (TS28, knock-in reporter) PMID:24194600
- Midn: (TS19, RNA in situ) PMID:10974535
- Sod3: (TS19, RNA in situ) PMID:21156216; (TS17, RNA in situ) PMID:21156216; 2 more
- Slc12a9: (TS22, RNA in situ) PMID:14681479
- Babam2: (TS19, RNA in situ) PMID:16602821; (TS28, RNA in situ) PMID:16602821; 1 more
- Atp7b: (TS22, RNA in situ) PMID:14681479
- Etv4: (TS17, RNA in situ) PMID:15618518; (TS19, RNA in situ) PMID:21172336; 1 more
- Chd2: (TS27, RNA in situ) PMID:30277262; (TS22, RNA in situ) PMID:14681479
- Nanos1: (TS23, RNA in situ) PMID:16602821; (TS19, RNA in situ) PMID:16602821; 1 more
- St6galnac4: (TS22, RNA in situ) PMID:14681479
- Pip5k1c: (TS28, knock-in reporter) PMID:24194600; (TS22, RNA in situ) PMID:14681479
- Enpp5: (TS28, knock-in reporter) PMID:24194600; (TS19, RNA in situ) PMID:16602821; 2 more
- Nrn1l: (TS28, RT-PCR) PMID:18265009
- Limk2: (TS22, immunohistochemistry) PMID:16399995
- Setd4: (TS22, RNA in situ) PMID:12466854
- Pdk3: (TS22, RNA in situ) PMID:14681479
- Cbln4: (TS28, RNA in situ) PMID:16602821; (TS23, RNA in situ) PMID:21267068; 1 more
- Rnaseh1: (TS28, RNA in situ) PMID:16602821; (TS23, RNA in situ) PMID:16602821; 1 more
- Caskin1: (TS28, knock-in reporter) PMID:24194600
- Prdx1: (TS22, RNA in situ) PMID:14681479
- Cdh8: (TS26, RT-PCR) PMID:22860215; (TS23, RT-PCR) PMID:22860215; 6 more
- Cox7c: (TS22, RNA in situ) PMID:14681479; (TS28, knock-in reporter) PMID:24194600
- Tpcn1: (TS28, knock-in reporter) PMID:24194600
- Ly6h: (TS28, RNA in situ) PMID:16602821; (TS19, RNA in situ) PMID:16602821; 1 more
- Apba2: (TS22, RNA in situ) PMID:14681479
- Dkk1: (TS17, RNA in situ) PMID:20144607; (TS22, RNA in situ) PMID:14681479; 1 more
- Lrrc47 (leucine rich repeat containing 47): (TS28, RNA in situ) PMID:16602821; (TS19, RNA in situ) PMID:16602821; 1 more
- Cd7: (TS28, RT-PCR)
- Nemf: (TS28, knock-in reporter) PMID:24194600
- Syncrip: (TS27, RNA in situ) PMID:16033648; (TS22, RNA in situ) PMID:14681479; 1 more
- Dnase1l2 (deoxyribonuclease 1-like 2): (TS28, knock-in reporter) PMID:24194600
- Wnt7a: (TS17, RNA in situ) PMID:35831952; (TS28, northern) PMID:2279700; 7 more
- Fbxo44 (F-box protein 44): (TS28, knock-in reporter) PMID:24194600
- Egr4: (TS21, RNA in situ) PMID:15618518; (TS27, RNA in situ) PMID:15618518; 1 more
- 9630010G10Rik (RIKEN cDNA 9630010G10 gene): (TS23, RNA in situ) PMID:16602821; (TS28, RNA in situ) PMID:16602821; 1 more
- Sp3: (TS21, RNA in situ) PMID:15618518
- Pla2g4c: (TS28, RNA in situ) PMID:16602821; (TS19, RNA in situ) PMID:16602821; 1 more
- Lmnb1: (TS28, RT-PCR)
- Bkgd: (TS23, RNA in situ) PMID:21267068
- Btg3: (TS23, RNA in situ) PMID:16602821; (TS22, RNA in situ) PMID:14681479; 3 more
- Crk: (TS19, RNA in situ) PMID:16602821; (TS23, RNA in situ) PMID:16602821; 1 more
- Dhx29: (TS28, knock-in reporter) PMID:24194600
- Clstn1: (TS28, RNA in situ) PMID:16602821; (TS19, RNA in situ) PMID:16602821; 1 more
- Zcchc18: (TS27, RNA in situ) PMID:16033648; (TS20, RNA in situ) PMID:15939374
- Slc6a2 (solute carrier family 6 (neurotransmitter transporter, noradrenalin), member 2): (TS28, RT-PCR) PMID:17408864
- Ptprt: (TS22, RNA in situ) PMID:14681479
- Mnt: (TS19, RNA in situ) PMID:20059953; (TS21, RNA in situ) PMID:15618518
- Mipol1: (TS23, RNA in situ) PMID:21267068
- Prkd2 (protein kinase D2): (TS22, RNA in situ) PMID:16377259
- Lpar2: (TS21, RNA in situ) PMID:12401212; (TS20, RNA in situ) PMID:18924241; 4 more
- Taf1d: (TS22, RNA in situ) PMID:14681479
- Syt10: (TS22, RNA in situ) PMID:14681479
- Mfhas1: (TS23, RNA in situ) PMID:21267068
- Gpank1: (TS28, knock-in reporter) PMID:24194600; (TS27, RNA in situ) PMID:16033648
- Cnot4: (TS27, RNA in situ) PMID:16033648
- Sema3f: (TS19, RNA in situ) PMID:37298722
- Cers5: (TS28, knock-in reporter) PMID:24194600
- Slc38a1: (TS23, RNA in situ) PMID:21267068
- Sufu: (TS18, RNA in situ) PMID:10920228; (TS23, RNA in situ) PMID:16602821; 2 more
- Hpgds: (TS22, RNA in situ) PMID:14681479
- Atg3: (TS19, RNA in situ) PMID:16602821; (TS28, RNA in situ) PMID:16602821; 1 more
- Erh: (TS22, RNA in situ) PMID:14681479
- Itsn2: (TS23, RNA in situ) PMID:16602821; (TS19, RNA in situ) PMID:16602821; 2 more
- Gli3 (GLI-Kruppel family member GLI3): (TS17, RNA in situ) PMID:15618518; (TS17, RNA in situ) PMID:12435361; 15 more
- Ndfip2: (TS23, RNA in situ) PMID:16602821; (TS19, RNA in situ) PMID:16602821; 1 more
- Uts2b: (TS28, knock-in reporter) PMID:24194600
- Stil: (TS22, RNA in situ) PMID:14681479
- Gpr20: (TS28, knock-in reporter) PMID:24194600
- Gas2l1 (growth arrest-specific 2 like 1): (TS28, knock-in reporter) PMID:24194600
- Ywhaz: (TS28, RT-PCR); (TS28, RNA in situ) PMID:16602821; 2 more
- Rhod: (TS28, RT-PCR)
- N4bp3: (TS28, knock-in reporter) PMID:24194600
- Dbh: (TS28, RT-PCR) PMID:26402067
- Pip5kl1: (TS22, RNA in situ) PMID:14681479
- Slc17a6: (TS23, immunohistochemistry) PMID:20549744; (TS26, immunohistochemistry) PMID:20549744; 1 more
- Rbm11: (TS27, RNA in situ) PMID:16033648; (TS22, RNA in situ) PMID:14681479
- Wnt4: (TS17, RNA in situ) PMID:35831952; (TS22, RNA in situ) PMID:14681479; 2 more
- Casp2: (TS28, RT-PCR)
- Parp2: (TS19, RNA in situ) PMID:16602821; (TS23, RNA in situ) PMID:16602821; 1 more
- Celsr3: (TS23, RNA in situ) PMID:16602821; (TS23, RNA in situ) PMID:21267068; 2 more
- Calcb: (TS25, RNA in situ) PMID:19062206; (TS22, RNA in situ) PMID:14681479
- Sst: (TS28, RNA in situ) PMID:37298722; (TS22, RNA in situ) PMID:14681479; 2 more
- Zfp689 (zinc finger protein 689): (TS28, knock-in reporter) PMID:24194600
- Ttc28: (TS28, RNA in situ) PMID:16602821; (TS19, RNA in situ) PMID:16602821; 1 more
- Cnot3: (TS28, western) PMID:21741365
- Cdca2: (TS23, RNA in situ) PMID:21267068
- Cfap298: (TS22, RNA in situ) PMID:12466854
- Cdkl4: (TS28, knock-in reporter) PMID:24194600
- Thumpd3: (TS27, RNA in situ) PMID:16033648
- Sla: (TS23, RT-PCR) PMID:21858141; (TS22, RNA in situ) PMID:14681479
- Kcnip4: (TS28, RT-PCR) PMID:16112838; (TS23, RNA in situ) PMID:16602821; 1 more
- Abhd4: (TS19, RNA in situ) PMID:16602821; (TS28, RNA in situ) PMID:16602821; 1 more
- Ggt6: (TS22, RNA in situ) PMID:14681479
- Dmrtb1: (TS20, RNA in situ) PMID:41630050; (TS21, RNA in situ) PMID:41630050
- Hnrnpc: (TS27, RNA in situ) PMID:16033648
- Zkscan5: (TS21, RNA in situ) PMID:15618518
- Aard: (TS28, knock-in reporter) PMID:24194600
- Crbn: (TS28, knock-in reporter) PMID:24194600
- Bbs2: (TS28, RNA in situ) PMID:16602821; (TS19, RNA in situ) PMID:16602821; 1 more
- Aass: (TS22, RNA in situ) PMID:14681479
- Ranbp10: (TS28, knock-in reporter) PMID:24194600
- Stmn2: (TS23, RNA in situ) PMID:21267068
- Hmgn2: (TS17, RNA in situ) PMID:20059953; (TS19, RNA in situ) PMID:20059953
- Plcb1 (phospholipase C, beta 1): (TS22, RNA in situ) PMID:14681479; (TS28, RT-PCR)
- Pgam2: (TS22, RNA in situ) PMID:17626619; (TS22, RNA in situ) PMID:14681479
- Macir: (TS28, knock-in reporter) PMID:24194600
- 9330169B04Rik: (TS23, RNA in situ) PMID:21267068
- Fkbp5: (TS28, RT-PCR)
- Tfpi: (TS23, RNA in situ) PMID:16602821; (TS28, RNA in situ) PMID:16602821; 1 more
- Serpinf1: (TS23, RNA in situ) PMID:16602821; (TS28, RNA in situ) PMID:16602821; 1 more
- Mypop: (TS23, RNA in situ) PMID:21267068
- Efnb1 (ephrin B1): (TS23, RNA in situ) PMID:16602821; (TS17, RNA in situ) PMID:7649373; 3 more
- Pld2: (TS22, RNA in situ) PMID:14681479
- Adcy2: (TS19, RNA in situ) PMID:16602821; (TS28, RNA in situ) PMID:16602821; 2 more
- Gstm4: (TS22, RNA in situ) PMID:14681479
- Ncam1 (neural cell adhesion molecule 1): (TS17, RNA in situ) PMID:7910552; (TS19, RNA in situ) PMID:16602821; 7 more
- Srd5a3: (TS28, knock-in reporter) PMID:24194600
- Htr3a: (TS28, RNA in situ) PMID:16602821; (TS19, RNA in situ) PMID:16602821; 2 more
- Npr2 (natriuretic peptide receptor 2): (TS22, RNA in situ) PMID:14681479
- Akap1 (A kinase anchor protein 1): (TS27, RNA in situ) PMID:16033648
- Cd200r1: (TS28, RNA in situ) PMID:16602821; (TS23, RNA in situ) PMID:16602821; 1 more
- Pard6a: (TS28, knock-in reporter) PMID:24194600
- Gnpda2: (TS28, knock-in reporter) PMID:24194600
- Fam193b: (TS23, RNA in situ) PMID:16602821; (TS28, RNA in situ) PMID:16602821; 1 more
- Bag1: (TS28, RT-PCR)
- Gpx8: (TS22, RNA in situ) PMID:14681479
- Ppt1: (TS18, RNA in situ) PMID:10611498; (TS22, RNA in situ) PMID:14681479
- Man2b1: (TS22, RNA in situ) PMID:14681479
- Tafa1: (TS28, western) PMID:32123192; (TS28, knock-in reporter) PMID:24194600; 1 more
- Atp5f1c: (TS22, RNA in situ) PMID:14681479
- Patz1: (TS28, knock-in reporter) PMID:24194600; (TS17, RNA in situ) PMID:10669750; 9 more
- Fas: (TS28, RT-PCR)
- Gla: (TS28, RT-PCR)
- Hhex: (TS19, RNA in situ) PMID:16602821; (TS23, RNA in situ) PMID:16602821; 1 more
- Calm2: (TS22, RNA in situ) PMID:14681479
- Ccr9 (C-C motif chemokine receptor 9): (TS23, RNA in situ) PMID:16602821; (TS28, RNA in situ) PMID:16602821; 1 more
- Tal1: (TS19, RNA in situ) PMID:22627282; (TS19, RNA in situ) PMID:20059953; 7 more
- Hnrnpa3: (TS27, RNA in situ) PMID:16033648
- Iqub: (TS28, knock-in reporter) PMID:24194600
- Hs3st1: (TS22, RNA in situ) PMID:14681479
- Fabp7 (fatty acid binding protein 7, brain): (TS28, RNA in situ) PMID:16602821; (TS17, RNA in situ) PMID:7956838; 2 more
- Gpc4: (TS17, RNA in situ) PMID:17107664; (TS17, immunohistochemistry) PMID:12761845; 1 more
- 2210408I21Rik: (TS28, knock-in reporter) PMID:24194600
- Fyco1: (TS23, RNA in situ) PMID:16602821; (TS28, RNA in situ) PMID:16602821
- Snx27: (TS28, knock-in reporter) PMID:24194600
- Zscan22: (TS19, RNA in situ) PMID:16602821; (TS28, RNA in situ) PMID:16602821; 1 more
- Fat3: (TS27, immunohistochemistry) PMID:17131403; (TS27, RT-PCR) PMID:39117691; 4 more
- Mcf2l: (TS22, RNA in situ) PMID:12799088
- Drp2: (TS28, RT-PCR)
- Lrig1: (TS17, RNA in situ) PMID:18848646; (TS22, RNA in situ) PMID:14681479
- Aptx: (TS28, knock-in reporter) PMID:24194600
- Elavl2: (TS17, RNA in situ) PMID:20059953; (TS23, RNA in situ) PMID:16602821; 5 more
- Ilf2: (TS21, RNA in situ) PMID:11804788
- Atp5pb: (TS22, RNA in situ) PMID:14681479
- Hs3st3a1: (TS22, RNA in situ) PMID:14681479
- Htr4: (TS23, RNA in situ) PMID:16602821; (TS19, RNA in situ) PMID:16602821; 1 more
- Itpk1: (TS22, RNA in situ) PMID:14681479
- Stk25: (TS22, RNA in situ) PMID:14681479
- Rbbp7: (TS17, RNA in situ) PMID:12376095
- Rassf8: (TS28, knock-in reporter) PMID:24194600; (TS23, RNA in situ) PMID:21267068
- Cdx2: (TS28, RT-PCR)
- Vasp (vasodilator-stimulated phosphoprotein): (TS27, western) PMID:10069337; (TS28, western) PMID:10069337; 1 more
- Tcf7l2 (transcription factor 7 like 2, T cell specific, HMG box): (TS24, RNA in situ) PMID:37298722; (TS25, RNA in situ) PMID:37298722; 12 more
- Acin1: (TS27, RNA in situ) PMID:16033648
- Rapsn: (TS19, RNA in situ) PMID:16602821; (TS28, RNA in situ) PMID:16602821; 1 more
- Cyp19a1: (TS28, RNA in situ) PMID:16602821; (TS23, RNA in situ) PMID:16602821; 1 more
- Mterf4: (TS19, RNA in situ) PMID:22214595; (TS23, RNA in situ) PMID:22214595
- Setd5: (TS22, RNA in situ) PMID:14681479
- Kmt5b: (TS19, RNA in situ) PMID:36897941; (TS21, RNA in situ) PMID:36897941; 4 more
- Inf2: (TS28, knock-in reporter) PMID:24194600
- Ascc1: (TS27, RNA in situ) PMID:16033648
- Rimklb: (TS28, knock-in reporter) PMID:24194600
- Dlg4: (TS19, RNA in situ) PMID:16602821; (TS23, RNA in situ) PMID:16602821; 1 more
- Bcas2: (TS19, RNA in situ) PMID:16602821; (TS28, RNA in situ) PMID:16602821; 1 more
- Zfp704: (TS23, RNA in situ) PMID:16602821; (TS19, RNA in situ) PMID:16602821; 1 more
- Spry2: (TS17, RNA in situ) PMID:16651541; (TS20, RNA in situ) PMID:11731251; 4 more
- Agk: (TS22, RNA in situ) PMID:14681479
- Clcn1: (TS19, RNA in situ) PMID:16602821; (TS23, RNA in situ) PMID:16602821; 1 more
- Ptma: (TS17, RNA in situ) PMID:8866647; (TS17, RNA in situ) PMID:7851522; 6 more
- Sertad4b: (TS22, RNA in situ) PMID:14681479
- Suox: (TS22, RNA in situ) PMID:14681479
- Pde4d: (TS20, RNA in situ) PMID:24220334; (TS22, RNA in situ) PMID:14681479; 2 more
- Wnt10b: (TS17, RNA in situ) PMID:35831952; (TS19, RNA in situ) PMID:35831952; 1 more
- Pigf: (TS22, RNA in situ) PMID:14681479
- Atp6v1a: (TS22, RNA in situ) PMID:14681479
- B4gat1 (beta-1,4-glucuronyltransferase 1): (TS28, knock-in reporter) PMID:24194600
- Stx3 (syntaxin 3): (TS23, RNA in situ) PMID:16602821; (TS28, knock-in reporter) PMID:24194600; 2 more
- Hmbs: (TS28, knock-in reporter) PMID:24194600
- Myef2: (TS27, RNA in situ) PMID:16033648
- Bclaf3: (TS28, RNA in situ) PMID:16602821; (TS23, RNA in situ) PMID:16602821; 1 more
- Epha5: (TS23, knock-in reporter) PMID:19326470; (TS25, knock-in reporter) PMID:19326470; 9 more
- Tgfbi: (TS23, RNA in situ) PMID:16602821; (TS28, RNA in situ) PMID:16602821; 1 more
- Crym: (TS28, knock-in reporter) PMID:24194600
- Tac1: (TS28, RNA in situ) PMID:15226823; (TS23, immunohistochemistry) PMID:10803593; 2 more
- Elavl1 (ELAV like RNA binding protein 1): (TS19, RNA in situ) PMID:16602821; (TS23, RNA in situ) PMID:16602821; 1 more
- Sncg (synuclein, gamma): (TS23, RNA in situ) PMID:16602821; (TS28, RNA in situ) PMID:16602821; 2 more
- Dvl1: (TS19, RNA in situ) PMID:16602821; (TS28, RNA in situ) PMID:16602821; 2 more
- Numb: (TS23, RNA in situ) PMID:16602821; (TS28, RNA in situ) PMID:16602821; 1 more
- Synpr: (TS23, RNA in situ) PMID:21267068
- Gpr101: (TS22, RNA in situ) PMID:14681479
- Mrpl22: (TS28, knock-in reporter) PMID:24194600
- Vegfb: (TS28, RNA in situ) PMID:16602821; (TS19, RNA in situ) PMID:16602821; 2 more
- Enoph1: (TS22, RNA in situ) PMID:14681479
- Fgf1: (TS28, RNA in situ) PMID:16602821; (TS19, RNA in situ) PMID:16602821; 3 more
- Slc25a27: (TS23, RNA in situ) PMID:21267068
- Dock7: (TS19, RNA in situ) PMID:16602821; (TS28, RNA in situ) PMID:16602821; 1 more
- Hoxa7: (TS27, RNA in situ) PMID:15618518
- Adamts4: (TS25, RNA in situ) PMID:22819337
- Cacnb3: (TS28, RT-PCR)
- Cnr2: (TS28, RNA in situ) PMID:16602821; (TS19, RNA in situ) PMID:16602821; 1 more
- Entpd1: (TS22, RNA in situ) PMID:14681479
- Arid3a: (TS28, knock-in reporter) PMID:24194600
- Dnajc28: (TS28, knock-in reporter) PMID:24194600
- Haghl: (TS22, RNA in situ) PMID:14681479
- Smarca5: (TS21, RNA in situ) PMID:15618518; (TS22, RNA in situ) PMID:14681479
- Sp5: (TS18, RNA in situ) PMID:11071760; (TS17, RNA in situ) PMID:11231070; 1 more
- Pdxdc1: (TS23, RNA in situ) PMID:16602821; (TS28, RNA in situ) PMID:16602821; 1 more
- Eno2: (TS22, RNA in situ) PMID:17626619; (TS22, RNA in situ) PMID:14681479; 4 more
- Naip1: (TS17, RNA in situ) PMID:11930148; (TS20, RNA in situ) PMID:11930148; 2 more
- Ugt2b34: (TS22, RNA in situ) PMID:14681479
- Cln3: (TS28, RNA in situ) PMID:16602821; (TS23, RNA in situ) PMID:16602821; 1 more
- Dusp6: (TS28, RNA in situ) PMID:16602821; (TS23, RNA in situ) PMID:16602821; 3 more
- Ndufs2: (TS22, RNA in situ) PMID:14681479
- Nppc (natriuretic peptide type C): (TS20, RNA in situ) PMID:15196958
- Enpp2 (ectonucleotide pyrophosphatase/phosphodiesterase 2): (TS19, RNA in situ) PMID:16602821; (TS23, RNA in situ) PMID:16602821; 2 more
- Sart1 (squamous cell carcinoma antigen recognized by T cells 1): (TS28, knock-in reporter) PMID:24194600
- Abcf2: (TS22, RNA in situ) PMID:14681479
- Arpc1b: (TS19, RNA in situ) PMID:16602821; (TS28, RNA in situ) PMID:16602821; 1 more
- Ddt: (TS28, knock-in reporter) PMID:24194600
- Caln1: (TS19, RNA in situ) PMID:16602821; (TS28, RNA in situ) PMID:16602821; 1 more
- Frat2: (TS22, RNA in situ) PMID:14681479
- Twist1: (TS28, RNA in situ) PMID:16602821; (TS19, RNA in situ) PMID:16602821; 1 more
- Nsun6: (TS17, RNA in situ) PMID:23816522
- Akap10: (TS28, RNA in situ) PMID:16602821; (TS23, RNA in situ) PMID:16602821; 1 more
- Yars2: (TS22, RNA in situ) PMID:14681479
- Fzd10: (TS19, RNA in situ) PMID:18364260; (TS19, RNA in situ) PMID:35831952; 9 more
- Zfp423: (TS22, RNA in situ) PMID:14681479
- Hnrnpd: (TS28, RNA in situ) PMID:16602821; (TS19, RNA in situ) PMID:16602821; 1 more
- Mettl2: (TS19, RNA in situ) PMID:16602821; (TS28, RNA in situ) PMID:16602821; 1 more
- Fer: (TS28, RNA in situ) PMID:16602821; (TS23, RNA in situ) PMID:16602821; 1 more
- Phb2: (TS22, RNA in situ) PMID:14681479
- Kcnip1: (TS28, RT-PCR) PMID:16112838
- Epha4: (TS27, immunohistochemistry) PMID:14516691; (TS25, immunohistochemistry) PMID:14516691; 8 more
- Parp16: (TS28, knock-in reporter) PMID:24194600
- Mecom: (TS22, RNA in situ) PMID:14681479
- Guk1: (TS22, RNA in situ) PMID:14681479
- Ulk2: (TS22, RNA in situ) PMID:14681479
- Rheb: (TS19, RNA in situ) PMID:16602821; (TS23, RNA in situ) PMID:16602821; 2 more
- Camta1: (TS19, RNA in situ) PMID:16602821; (TS23, RNA in situ) PMID:16602821; 1 more
- Stmn3: (TS22, RNA in situ) PMID:14681479
- Pafah1b1: (TS19, RNA in situ) PMID:16602821; (TS22, RNA in situ) PMID:14681479; 3 more
- Id2: (TS27, RNA in situ) PMID:15618518; (TS21, RNA in situ) PMID:15618518; 9 more
- Wnk1: (TS22, RNA in situ) PMID:14681479; (TS23, RNA in situ) PMID:16602821; 2 more
- Nr3c1: (TS23, RNA in situ) PMID:16602821; (TS28, RNA in situ) PMID:16602821; 1 more
- Smarcd2: (TS28, knock-in reporter) PMID:24194600
- Papola: (TS22, RNA in situ) PMID:14681479
- Ptbp1: (TS20, RNA in situ) PMID:11231079; (TS19, RNA in situ) PMID:11231079
- Hsd3b4: (TS22, RNA in situ) PMID:14681479
- Zfp322a: (TS28, RNA in situ) PMID:16602821; (TS23, RNA in situ) PMID:16602821; 1 more
- En1: (TS28, RT-PCR); (TS25, RNA in situ) PMID:2907320; 44 more
- Sema3c: (TS22, RNA in situ) PMID:14681479; (TS19, RNA in situ) PMID:16602821; 2 more
- Mast2: (TS19, RNA in situ) PMID:16602821; (TS23, RNA in situ) PMID:16602821; 1 more
- Gmps: (TS22, RNA in situ) PMID:14681479
- Dop1b: (TS22, RNA in situ) PMID:12466854
- Pigp: (TS22, RNA in situ) PMID:14681479
- Kif5a: (TS28, RNA in situ) PMID:16602821; (TS23, RNA in situ) PMID:16602821; 2 more
- Chodl (chondrolectin): (TS22, RNA in situ) PMID:14681479
- Gm3099: (TS23, RNA in situ) PMID:21267068
- Mir130b: (TS17, RNA in situ) PMID:20558326
- Pdia3: (TS28, RT-PCR)
- Plxdc2: (TS17, RNA in situ) PMID:17280871; (TS19, knock-in reporter) PMID:17280871; 2 more
- Gcsh: (TS22, RNA in situ) PMID:14681479
- Cd81: (TS22, RNA in situ) PMID:14681479
- Rps6ka1: (TS19, RNA in situ) PMID:16602821; (TS23, RNA in situ) PMID:16602821; 1 more
- Ctnnd2: (TS20, RNA in situ) PMID:10753311; (TS17, RNA in situ) PMID:10753311
- Spata2: (TS28, knock-in reporter) PMID:24194600; (TS23, RNA in situ) PMID:16602821; 2 more
- Stac2: (TS28, RT-PCR) PMID:23818578
- Myl4: (TS28, RT-PCR)
- Arx: (TS22, RNA in situ) PMID:14681479; (TS17, RNA in situ) PMID:11971879; 3 more
- Sstr3: (TS28, RT-PCR)
- Hspa1l: (TS28, RT-PCR)
- Srsf5: (TS27, RNA in situ) PMID:16033648
- Eml6: (TS23, RNA in situ) PMID:21267068
- Arpc5l: (TS28, knock-in reporter) PMID:24194600
- Plpp1: (TS22, RNA in situ) PMID:14681479
- Slc25a3 (solute carrier family 25 (mitochondrial carrier, phosphate carrier), member 3): (TS22, RNA in situ) PMID:14681479
- Abcc5: (TS23, RNA in situ) PMID:21267068; (TS22, RNA in situ) PMID:14681479
- Ppfia3: (TS28, western) PMID:21618221
- Lmo7: (TS17, RNA in situ) PMID:19035355; (TS19, RNA in situ) PMID:19035355
- Spatc1l: (TS22, RNA in situ) PMID:12466854
- Arg1: (TS28, RT-PCR); (TS28, RNA in situ) PMID:16602821; 2 more
- Prelid2: (TS17, RNA in situ) PMID:19847657
- Mcm3 (minichromosome maintenance complex component 3): (TS19, RNA in situ) PMID:20059953; (TS17, RNA in situ) PMID:20059953
- Pcdhb3: (TS23, RNA in situ) PMID:21267068
- Pnck (pregnancy upregulated non-ubiquitously expressed CaM kinase): (TS22, RNA in situ) PMID:14681479; (TS26, RNA in situ) PMID:17056143; 1 more
- Itgb1: (TS23, RNA in situ) PMID:16602821; (TS28, RNA in situ) PMID:16602821; 2 more
- Btbd8: (TS28, RNA in situ) PMID:16602821; (TS19, RNA in situ) PMID:16602821; 1 more
- Baz2b: (TS21, RNA in situ) PMID:15618518
- Kdm6b: (TS24, RNA in situ) PMID:23103168
- Serf1: (TS28, RNA in situ) PMID:16602821; (TS19, RNA in situ) PMID:16602821; 1 more
- Nfix: (TS21, RNA in situ) PMID:15618518; (TS22, RNA in situ) PMID:14681479
- Phip: (TS28, RNA in situ) PMID:16602821; (TS19, RNA in situ) PMID:16602821; 2 more
- Slc39a7: (TS28, knock-in reporter) PMID:24194600
- Glycam1: (TS23, RNA in situ) PMID:16602821; (TS28, RNA in situ) PMID:16602821; 1 more
- Gstt1: (TS22, RNA in situ) PMID:14681479
- Setbp1: (TS28, RNA in situ) PMID:16602821; (TS23, RNA in situ) PMID:16602821; 1 more
- Dclk2: (TS22, RNA in situ) PMID:14681479
- Stx18 (syntaxin 18): (TS28, knock-in reporter) PMID:24194600
- Arvcf: (TS28, RNA in situ) PMID:16602821; (TS19, RNA in situ) PMID:16602821; 2 more
- Brd3: (TS27, RNA in situ) PMID:15618518; (TS21, RNA in situ) PMID:15618518
- Kif4: (TS22, RNA in situ) PMID:14681479
- Mapre1: (TS28, RT-PCR)
- Smc1a: (TS22, RNA in situ) PMID:14681479
- Cxcl5: (TS23, RNA in situ) PMID:16602821; (TS19, RNA in situ) PMID:16602821; 1 more
- Ptdss1: (TS22, RNA in situ) PMID:14681479
- Hnrnph2 (heterogeneous nuclear ribonucleoprotein H2): (TS27, RNA in situ) PMID:16033648
- Stx7: (TS23, RNA in situ) PMID:21267068
- Dazl: (TS27, RNA in situ) PMID:16033648
- Rph3a: (TS19, RNA in situ) PMID:16602821
- Dhx58: (TS28, RNA in situ) PMID:16602821; (TS23, RNA in situ) PMID:16602821; 1 more
- Wnt6: (TS19, RNA in situ) PMID:35831952; (TS22, RNA in situ) PMID:14681479; 1 more
- Robo3: (TS20, immunohistochemistry) PMID:30697732; (TS17, RNA in situ) PMID:14678835; 5 more
- Cirbp: (TS27, RNA in situ) PMID:16033648
- Mrpl54: (TS22, RNA in situ) PMID:23106268
- Duxbl1: (TS23, RNA in situ) PMID:21267068
- Ptbp2: (TS22, RNA in situ) PMID:14681479; (TS19, RNA in situ) PMID:11231079; 2 more
- Vdac2: (TS22, RNA in situ) PMID:14681479
- Dnajc14: (TS28, knock-in reporter) PMID:24194600
- Pou5f2: (TS21, RNA in situ) PMID:15618518
- Zzef1: (TS28, knock-in reporter) PMID:24194600
- Rab2b: (TS23, RNA in situ) PMID:21267068
- Acat2: (TS22, RNA in situ) PMID:14681479
- Phpt1: (TS28, immunohistochemistry) PMID:19396692; (TS22, RNA in situ) PMID:14681479; 1 more

Structure: midbrain
Identifier: EMAPA:16974
Parent terms: part of brain
Child terms with annotated genes: midbrain floor plate (119); midbrain lateral wall (1414); mesencephalic vesicle (17); midbrain roof plate (1799); midbrain meninges (140); cerebral aqueduct (24); midbrain tegmentum (1555); periaqueductal grey (44); midbrain reticular formation (2); midbrain vascular element (9); substantia nigra (122); ventral tegmental area (54); cerebral peduncle (8); mesomere (46)
